KLF5 (KLF transcription factor 5)
Homo sapiens, ChEA3, ReMap ChIP-seq library

Content: genes near the strongest ChIP-seq peaks of the factor, merged over experiments

Putative targets (1454):
CIRBP, MIDN, CIRBP-AS1, ATP5F1D, MIR661, CBARP, LINC01342, FAM174C, ACTB, RNF224, CYSRT1, KRT18, SLC34A3, RNF208, KRT8, MT-ND3, MT-TR, MT-ND4L, MT-TG, MT-ND4, MT-TH, MT-TS2, MT-TL2, MT-ND5, MT-CO3,
MT-ATP6, MT-ATP8, MT-TK, JUP, MT-CO2, MT-TD, MT-TS1, MT-ND6, MT-TE, MT-CYB, MT-CO1, MT-TY, MT-TC, MT-TN, MT-TA, MT-TW, CBX4, MT-ND2, MT-TM, MT-TQ, MT-TI, PLCD3, MT-TT, MT-ND1, ACBD4,
MT-TL1, MT-TP, HEXIM1, MIR23A, MIR27A, MIR24-2, UBC, CRIP1, UPK2, MIR5188, TUBB4B, MT-RNR2, BCL9L, MT-TV, RPL18, SPHK2, ADAP1, MIR4492, LINC01977, MT-RNR1, TEDC1, MT-TF, PAGR1, PLXNB2, PRRT2,
SPAG7, EPHA2, SACK1E, MIR6864, MVP, MIR6865, MAZ, CCDC106, AHNAK, LAMA5, FGFR2, C1orf159, CRIP2, DBP, ZNF581, ZNF580, MIR3619, BCL3, NDOR1, TMEM203, TNRC18, ABALON, CTDNEP1, ELP5, NANOS3,
ZBTB7B, CIMIP2A, KDM6B, BHLHE40-AS1, RN7SL688P, TPRN, DDIT4, MAPK11, RN7SL499P, DDIT4-AS1, BHLHE40, STUB1, RNF223, BCL2L1, JMJD8, NEAT1, RHBDL1, STPG3, LENEP, CLDN7, MIR8085, PFN1, PLCB3, ZFP36, CRACR2B,
GABARAP, ZNF784, GPR137, PPP1R14B, MIR4530, PDLIM2, RHOT2, STPG3-AS1, ID1, CD151, ENO3, NELFB, PTK6, EFNA2, HEXIM2, U2AF2, PHF23, TLCD1, SPACA4, MIR3193, MIR6747, PLEKHG2, JUNB, SLC16A5, FLAD1,
WDR24, NEK8, MALAT1, PNPLA2, S100A6, S100A5, MIR4669, SPATA2L, FKBP2, LAMA5-AS1, RHOF, TRAF4, UCKL1, PRDX2, MIR4258, MIR5684, PLEC, ARMC7, ACTG1, LINC01089, CKS1B, UCKL1-AS1, EHD1, CAMTA2, SHC1,
SETD1B, DVL2, SNORD4B, VPS9D1-AS1, FIBP, TRIM47, SNORD42A, MAPK12, CCDC85B, SCO2, RPS21, IGFLR1, SLCO4A1, RNU6-384P, CBX8, MIR192, SNORD4A, MIR3188, TMEM88, PSENEN, TAF6, MIR194-2, CNPY4, SRMS, U2AF1L4,
JUND, EEF1G, CTSW, AGRN, CA11, FNDC11, YPEL3, RNASEH2A, WDR90, GPRC5A, S100A3, ZNRD2-DT, ZNRD2, TOR4A, SLC2A4, ESRP2, FAM89B, MBLAC1, PRR34, POLR2L, MIRLET7BHG, LINC01979, EFEMP2, S100A4, PRR34-AS1,
TSPAN4, ERF, FSCN2, TYMP, MIR194-2HG, EHBP1L1, ZNF865, LIN37, PKMYT1, LINC01978, SNORA52, MIR200B, SNORD42B, ABHD11, ELF3-AS1, CIC, MCAT, NRARP, RNU6-927P, ZNF276, NIBAN2, BICDL3P, TBX6, VASP, NR1D1,
GREP1, CYB5D1, PIDD1, BAD, GDPD3, FIZ1, RPLP2, PLA2G15, VPS9D1, TUSC2, HOXC9, LTBP4, FBXL16, HYAL2, ARHGDIA, RN7SL265P, ITGA3, RPL23A, CIMAP1B, FLNB, LTBP3, ZNF524, WBP1, MIR200A, HOXC-AS2,
INO80B-WBP1, MIR6773, KIFC2, P3H4, INO80B, MIR196A2, ZFTRAF1, PLP2, FKBP10, MIR4505, HOXC6, SLC25A11, ZNF598, NPW, NCAPH2, HM13-AS1, ZNF512B, TSPO, LMF2, RNF167, MIR200CHG, MOGS, MIR647, PSME2, KIF22,
PTPN6, RN7SL219P, RNF31, RAB34, RASSF1-AS1, MIR4648, MIR200C, BIK, SAE1, ELF3, GSK3A, EMC9, HOXC-AS3, MIR7703, PKM, RNA5SP383, MIR141, IRF9, REC8, ZC3H4, HOXC10, MYEOV, H1-3, H4C6, SYNGR3,
HOXC-AS1, FRMD8, TRIP10, MIR1914, RNU7-1, S100A16, MIR6750, S100A10, RTN2, GPR108, ARID3A, MED29, ALDH3B1, PAF1, GFER, NOXO1, TCF3, PSME1, MIR429, VEGFB, YBX2, SERTAD3, PAQR4, METTL27, IPO4,
C12orf57, MRPL53, PYGO2, S100A14, HYAL1, PDGFA, METRN, SSNA1, ATF4, CHTOP, WBP2, MKNK2, ANAPC2, S100A13, RASSF1, NOTCH1, ZBTB7A, ZMYND10-AS1, S100A1, MIR6791, NALT1, MIR6734, MIR4674, ELOVL1, TM9SF1,
LINC02166, FOSL1, H4C7, TNFRSF1A, MIR181C, HNRNPL, IQCN, LLGL2, LINC00899, FBXL18, P4HB, CFL1, FOXH1, MIR181D, SEMA3B-AS1, MIR5189, STX1A, SEMA3B, SNORA70, SLC25A45, ANTKMT, MNT, RN7SL391P, PPDPF, MAGIX,
CBLC, LCN2, INF2, ACTN4, CHMP4A, SLC16A3, MIR324, IER2, TSSK4, UNC93B1, LINC01348, CDC20, STX10, SERTAD1, PER1, PRR5-ARHGAP8, PPP1R16A, MDP1, PPM1N, SH2D3A, FITM1, H3C6, H3C7, GADD45B, MIR6749,
KCNK4, KISS1R, SCARNA12, BBC3, TTC31, HYAL3, NAA80, RTKN, MAMSTR, CCDC142, LIF, ANAPC11, ALYREF, H2AC8, ANXA2, MCM7, S100A2, H2BC8, MIR6784, LINC01730, PTGES2-DT, PTGES2, LINC00511, PIM3, AP4M1,
H2BC9, ARHGEF1, TMBIM1, SCYL1, EFNA4, MIR6872, ZFP36L2, TECR, RPL10, FOSL2, MIRLET7A3, MIR6787, EFNA3, NHERF2, VAMP2, HSPB6, CDC42EP1, ARHGAP45, PROSER3, HAGHL, CCDC78, RN7SL619P, KMT2B, MUC1, CTDSP1,
ABCA7, MIR612, NHERF1, MIR3615, MIR3190, CD79A, PGAP3, DNAJC4, MIR642A, LINC01126, MIR6883, C8orf58, EIF5A, KREMEN2, HDAC10, PRICKLE3, R3HDM4, MYH9, MIR639, DENND6B, FGFRL1, DNAJB1, PRRG2, KCNK7, TAFAZZIN,
MCRIP2, MIR6740, TONSL, TMEM107, HSP90AB1, MIR4763, TMSB4X, MIRLET7B, MUS81, MIR6821, CLDN9, DLG4, COX19, MIR4638, MIR92B, DNASE1L1, TRIM41, MIR4710, ERCC1, BORCS6, ZMYND10, METTL26, IFRD2, KRTCAP2, INCA1,
SAMD10, TRIM46, SNORD118, CDC42BPG, TBC1D22A, CCDC9, ITGB4, MIR26B, MIR4284, TBL3, LGALS1, RN7SL385P, MAPK3, FOXQ1, ENTPD2, KIF1C, PHB2, ZNF628, ERBB2, KCNN4, GRB7, MIEN1, PDXP, EMG1, HOXC8,
NPB, VILL, IL40, EPB41L1, CLDN6, HOXB5, HOXB3, HOXB6, NQO2, LINC01011, LSMEM2, TNFRSF12A, POLR2E, MIR6887, NRL, MIR6513, AGPAT2, TSEN54, LIF-AS1, SLCO4A1-AS1, KRT19, EMD, TJP3, MRGBP, GIPR,
RASIP1, COASY, LINC02870, MIR6088, DCAF11, SMG9, LMNA, ADAM15, CATSPERZ, LAMTOR4, MIR4728, CASKIN2, AURKB, CANT1, FXYD3, VAV2, KRT15, FOSB, THOC6, ECH1, PRPF6, LINC01816, FSCN1, HCFC1R1, CNN2,
QPCTL, ALDH3A1, SLC25A25-AS1, SNRPD2, ISOC2, C19orf33, MIR4740, DCST1-AS1, HSD17B1, TRABD2A, PBXIP1, TTYH3, MEX3A, MISP, ZNF213-AS1, FLNA, SNORD95, TONSL-AS1, TFAP4, LINC00324, LINC00659, BBLN, SYNGR2, SNORD96A, PPP1R37,
H3C2, ISG15, H2AC4, OGFR, PROCA1, MIR4647, DCST2, DCST1, C1QTNF1, LFNG, H2BC3, NPDC1, GEMIN7-AS1, MLX, H4C2, HOXB4, OGFR-AS1, H3C3, GPX4, NEMP1, NAB2, MIR10A, HNRNPF, RHOV, ABHD17A,
MIR6893, NT5C, MGAT4B, MIR6797, C3, SSTR5, NOSIP, GPS2, TMSB10, SSTR5-AS1, TST, BAHCC1, PNMT, SQSTM1, CYB561D2, MPST, UNC13D, TPX2, AP5S1, SFN, ACADVL, TBC1D17, HES4, PTOV1-AS2, TUBGCP6,
TCAP, H4C5, HOTAIR, ITPKC, IRF2BP1, KLF16, HRC, SPNS2, NPRL2, EPN1, RPS19BP1, TRIB3, RPL41, CDC25B, ZC3H10, ESYT1, CENPB, PRR12, TRPT1, PDE4A, MIR4749, ESRRA, ZNF213, COQ8B, SH3BP2,
SAPCD2, PTOV1-AS1, NRSN2-AS1, NOL12, PRR15L, TMUB1, AGAP3, CERK, MED11, PNKP, NUDT22, FAM174B, AKT1S1, FUT2, HOXB8, PTOV1, CDK10, BRAT1, YIF1B, NRSN2, SLC35B2, GP1BA, GPT, MSL1, FASTK,
NEDD8-MDP1, PPP1R13L, CYP2W1, GMPR2, NEDD8, ABHD14A-ACY1, MARK4, PRMT1, IRF3, POLR1G, BTBD2, H3C4, H2AC7, H2BC7, GEMIN7, LGALS2, SLC25A22, CDC37, RPL27, LBX2-AS1, BCL2L12, RNF151, RACK1, PCBP4, IZUMO1,
PNKD, CDH1, LBX2, CABLES2, SCAMP4, TUT1, ADAT3, RNU6-2, AAMP, C1QTNF1-AS1, LINC00336, MIR6829, ABHD8, PRR14, FXYD1, DDA1, ANO8, GTPBP3, PIK3C2B, FOXF2-DT, CCAR2, VAV1, CLCF1, TMEM259, SLC2A1-DT,
SLC2A1, SOCS3, MYL12B, TRPM4, PCYT2, MIR6510, STARD3, NHSL3, YWHAG, ATG2A, FUT7, MATCAP1, PIP5K1C, RAD23A, ZNHIT2, KCNK6, MIR106B, VPS28, SOX12, TTLL10, CDK5RAP3, H4C4, MRPL49, TAGLN2, SH3BP1,
FAU, PLEKHH3, KAZALD1, PPP2R5B, ENTPD8, ARRB2, RHPN2, MIR93, LINC01775, ABCA2, ARAP1, H2BC5, ANXA11, GASAL1, LTBR, ACY1, CALR, ABHD14B, STARD10, CIAO3, IFI35, CCDC57, E2F1, PRCC, MIR25,
PANO1, NOXA1, MIR6515, EXD3, ZFPM1, MIR1181, H4C1, B3GNT3, IQCE, MIOX, CD7, SNORA78, HOXC11, COL9A3, LINC02908, ABHD14A, SPEF1, SNHG9, TRIM65, C1QTNF8, VPS18, RPS2, BTG2-DT, H1-4, BTG2,
HSPB1, NTMT1, ARHGEF19-AS1, PPP1R1B, B4GAT1, TNK2-AS1, KLF9, S100P, FBRS, MIR4658, ZNF296, UAP1L1, GIT1, H2BC6, PCGF1, SNORD3J, ANKRD13B, GIPC1, SMAD7, GAPDH, BRMS1, ZNF526, GADD45GIP1, DEDD2, SLC33A2,
SET, RNA5SP429, LGI4, PPFIA3, H3C1, PTMA, SECTM1, PPP4C, C19orf73, SEMA4A, NOP16, OSM, WFIKKN1, C15orf62, QARS, ATG16L2, DLGAP1-AS2, MIR339, NAGLU, PSD, HIGD2A, HID1, WDR74, RNU2-2, LINC00857,
KLHDC7B, MIR6808, PIEZO1, TM7SF2, HID1-AS1, NECAB3, MIR6737, POLD4, FARSA, NOP53, FXYD7, SEPTIN1, MAP3K11, MIR4673, FUT1, JADE2, SLC7A6, SDC4, IER5L, RN7SL262P, FGF21, MIR4692, MIR6751, TRAPPC14, RPS16,
PCNX3, RARA-AS1, NOL3, SYVN1, C6orf132, S100A11, HES7, GGA1, FBXL15, SUPT5H, HOXC4, LINC02481, SNORA64, BICDL2, MRPL24, FOXA3, PRX, PPOX, RN7SKP239, DPM2, RECQL5, MIR4309, SLC50A1, RUSC1, H1-2,
MIR6890, RNU6-195P, SAP30BP, TOB2, LINC02323, MIR3189, RUSC1-AS1, SCAF1, OCEL1, CREB3L4, EXOC3L1, CAPNS1, MIR657, PPP1R35, MIR3065, SYMPK, PCBP1-AS1, FLYWCH2, TLX2, SETD1A, SH2D6, FARSA-AS1, ATRIP, SNORA10, VGF,
SLC39A1, CAPG, CNTNAP1, ACTL10, MAFK, TMC6, SFXN3, MIR7114, DVL1, SLC26A1, ITPR3, RNU6-993P, PDZD7, MIR1229, RNPEPL1, NAT14, CRTC2, HM13, NACC2, CLDN4, LRRC25, TNK2, RN7SL836P, RRAS, PSMC3IP,
MIR4750, ARPC5L, PIGO, SCNN1A, RPL35, TRMT112, PRDX5, GRAMD4, NAT16, E2F4, USP21, TAS1R3, PRSS8, ZNF48, MRFAP1L1, CCDC51, SLC25A10, ANKMY1, BLVRB, TMA7, TMEM184A, HMGA1P4, DPM3, USE1, PA2G4,
STMN3, RTEL1, MIR5088, SYTL1, SDC1, CXCL16, FBLIM1, RBCK1, SYS1, QRICH1, NDUFS8, ZMYND15, RPS19, DYNC2I2, SYS1-DBNDD2, PLK3, MIR425, RTEL1-TNFRSF6B, ADM2, GRINA, CAPN5, EEIG1, DAND5, MIR5787, GCHFR,
WDR6, NDUFAF3, CCR10, SPTBN4, MIEF1, EFNA1, BAIAP2, MIR191, RPL13A, IRF2BP2, STOML2, ATP6AP1, TMEM250, BAIAP2-DT, RN7SL541P, COPS6, PELP1, RPS11, MTA2, MIR4754, DYNLT4, SNORD22, CARD10, SNORD32A, TMC8,
CDK5, RPS5, ALOXE3, MAN1B1-DT, LINC00963, SNORD33, SLC11A1, GSN-AS1, SNORD34, SNORD35A, MAN1B1, PKP3, CLDN3, LINC01353, H1-1, SNORD30, ZCWPW1, RIN1, SLC4A2, DNAAF3, MPG, MED8, LINC02038, GUK1, SNORD35B,
SSBP4, KAT8, RAB11FIP1, EEF2K, PPP1R15A, NEURL4, MEPCE, SZT2, BCKDK, BTBD19, SYT5, SNORD28, STX5, C2CD2L, HSF4, ZBTB3, RHBDF1, SNORD27, PDCD4, DNASE1L2, MIR1250, MIR4758, ZNF837, BLOC1S4, SNORD26,
SERPINB6, SNORD25, LINC02280, ZNF579, DALRD3, FDPS, SNHG1, PDCD4-AS1, SEC14L5, LMNB2, CPTP, HR, INTS11, PNPO, GPR146, SP2-AS1, SLC3A2, MIR5695, ORAI3, SH3TC1, CDR2L, SNORD23, H3C8, EML2, TMEM210,
SIRT7, MIR1199, MIR4653, LINC02692, LINC01569, SLC12A9-AS1, ARHGEF16, CUEDC2, TTC9C, SYCE2, GNAI2, DUSP28, MYL12A, LRRC23, LIME1, HOXB9, HNRNPUL2-BSCL2, KLF6, RALGDS, HNRNPUL2, LIN7B, LINC01970, DLGAP1-AS1, ZNF771, COMTD1,
LINC02288, LBHD1, MED24, NDUFB10, MISP3, C19orf25, TINF2, IDUA, CCDC97, HPN-AS1, DGKQ, PKN3, LGALS3, UBXN1, H2BC10, TTLL1, FAAP100, NTN5, LINC02298, MYL11, MAFG, MILIP, PLEKHG6, MIR150, GALT,
UFC1, FXYD4, GTF2IRD1, SIGMAR1, PRSS22, COL4A2-AS1, PLA2G6, C20orf144, ADISSP, TTC16, RECQL4, TPI1, NBEAL2, LRRC14, TLE2, CIMIP4, WDR38, CDT1, PFAS, ASPSCR1, TBC1D10B, UQCC3, CTC1, RNU6-952P, BIRC3,
REEP4, ABCB8, EPHB4, USP19, PCK2, CLIP2, DPAGT1, LRRC26, ARHGAP4, DQX1, NAA10, GJC2, PTRH1, POLR2G, KLF3-AS1, ASIC3, MIR7113, NCOR2, RNF225, FBXO31, MIR1244-1, C19orf67, PCDH1, ATG101, H2AX,
ATP5PD, GDI1, SLC2A4RG, RNU2-23P, MTX1, RN7SL236P, H1-5, KLF3, SLC12A9, FLT3LG, PAXX, BSCL2, BAK1, CSK, ATG9B, PTGDS, LINC01971, PMVK, ISG20, SLC25A34-AS1, ZNF517, MIR3621, SSC5D, MIR3128, MSLN,
EML2-AS1, MIR4513, ELMO3, NFKBIE, CRCP, CLIC3, THBS3, MIR301B, GNG3, SORBS3, TMEM105, SLC27A4, MIR130B, LTC4S, JTB, MMP25, LCNL1, SYP-AS1, PDXK, CCDC12, CD9, HTRA2, NSMF, DIPK1B, E4F1,
LRRN4CL, CDK4, MAFF, IGSF9, H3C11, LSM4, H2AC16, HMGA1, PPP1R27, LINC00482, SNORA80B, MARCHF9, EHD2, AUP1, GDF15, CASC3, PIP5KL1, UNC45A, CDHR2, SLC39A4, RENBP, AIP, PPRC1, RNA5SP473, LINC01843,
ZNF497, MOGAT3, ATN1, RNF44, NR2F6, GET4, CALML6, H4C13, MIR4691, PLEKHA4, SNHG15, ZG16, HDDC3, TREX1, ECI1, FANCG, SNORD60, RPL8, LRP5, SNHG19, TMEM115, MIR330, ODC1, CLTB, MIR126,
TRAF7, MIR6727, NDST1-AS1, SOX4, PHPT1, HOXB-AS4, DDB2, REEP6, RNF207, PCSK4, LRFN4, CATSPERG, SNORA9, TNNI3, NDST1, C9orf50, SREBF1, THEM6, SLC47A2, TMEM82, TRADD, TRIM7, FUT4, PIWIL4, IRF2BPL,
MIR497HG, MIR497, MIR195, RPL3L, MAP3K8, TLE5, MAMDC4, MIR146B, BCL6B, SENP3, SAMD1, SPACDR, MIR6850, SSH3, BACC1, NARF-IT1, MYO15B, VKORC1, SENP3-EIF4A1, CEND1, TUBG2, SLC35G6, FCGRT, INAFM1, RNU6-487P,
MCRIP1, ISG20L2, LBHD2, FBXL8, RPL22, SNORA57, PXMP4, H4C12, MRPL12, SHKBP1, REXO1, CSKMT, H2BC15, TMEM143, MIR6835, MRPL38, C11orf98, AJUBA, PPL, SYNGR4, PRSS36, MIDEAS, METTL25B, LINC02560, IL11RA,
H4C11, AP1S1, H2AC15, PHLDA3, RAD9A, CYTH2, NOP53-AS1, PLLP, GPN2, MIR4690, SDF2L1, SBF1, SLC38A10, MYO1C, TNFSF13, CDK2, ARMC5, ETHE1, TGFB1I1, ACAP3, THRA, MRPL34, TFEB, SYP, SIPA1,
NUDT8, EIF4A1, CARS2, MIR6752
